microRNA set: mir-1231
Organism: Mus musculus
Source: miEAA, miRBase Family precursor

microRNAs (1):
mmu-mir-1231
